Organism: Homo sapiens
Source: Enrichr library PheWeb 2019
Set type: genes mapped to variants associated with a trait
Resource: http://pheweb.sph.umich.edu/

Genes (23):
WNT5B VWA8 EGLN3 DUSP6 KCNK1 PI4KB RP11-126K1.2 PLXNA2 LZTS1 AHI1 PCSK6 SELENBP1 DPP10 HTR7 KCNAB1 ADRA1B TET1 DGKH FOXL1 NREP ADGRB1 GOLGA6C RFX5

Set: Pneumonitis due to inhalation of food or vomitus
